Therapeutic Target Database, clinical trial target

Drugs by highest clinical status
Phase 2: TAK-831 (inhibitor); TAK-831
Terminated: SEP-227900 (inhibitor)

Function: Regulates the level of the neuromodulator D-serine in the brain. Has high activity towards D-DOPA and contributes to dopamine synthesis. Could act as a detoxifying agent which removes D-amino acids accumulated during aging. Acts on a variety of D-amino acids with a preference for those having small hydrophobic side chains followed by those bearing polar, aromatic, and basic groups. Does not act on acidic amino acids.
EC number: EC 1.4.3.3
Class: CH-NH(2) donor oxidoreductase
Synonyms: Daminoacid oxidase; DAMOX; DAAO
Gene: DAO
Target: D-amino acid oxidase (DAO)
